# hsa-miR-25

Organism: Homo sapiens
Source: Harmonizome dataset TargetScan Predicted Nonconserved microRNA Targets
Set type: microRNA
Association: target gene-microRNA associations predicted using nonconserved miRNA seed sequences
Measurement: association by computational motif search

microRNA 25. microRNAs (miRNAs) are short (20-24 nt) non-coding RNAs that are involved in post-transcriptional regulation of gene expression in multicellular organisms by affecting both the stability and translation of mRNAs. miRNAs are transcribed by RNA polymerase II as part of capped and polyadenylated primary transcripts (pri-miRNAs) that can be either protein-coding or non-coding. The primary transcript is cleaved by the Drosha ribonuclease III enzyme to produce an approximately 70-nt stem-loop precursor miRNA (pre-miRNA), which is further cleaved by the cytoplasmic Dicer ribonuclease to generate the mature miRNA and antisense miRNA star (miRNA*) products. The mature miRNA is incorporated into a RNA-induced silencing complex (RISC), which recognizes target mRNAs through imperfect base pairing with the miRNA and most commonly results in translational inhibition or destabilization of the target mRNA. The RefSeq represents the predicted microRNA stem-loop. [provided by RefSeq, Sep 2009] (NCBI Entrez Gene Database, 407014)

Genes (173):
ZNF230 TMSB4Y SLC38A11 ASPH ACTC1 FAAH2 PBLD UCHL5 ADGRF2P ZNF721 FAM24A CABS1 SLC25A16 TCFL5 GPBP1L1 COX20 SCD5 SLC52A1 NAT8B MTFMT MAGEC2 ZFAND1 HES2 SLC25A45 KLK12
TMEM267 MMP10 MKRN2 IBSP SLC6A17 CHM MFF PPM1D CCDC89 PGBD2 TRIP13 SGPP1 CHKA IRF1 PRSS12 AADACL3 CDKL4 TRIM6 BPHL MMAA SMIM5 ME1 PDE1A PRR27 SLC10A7
PAXIP1 ACADL GLUL GAA PSMD5 SLC39A8 CDH10 IL33R LOC100130705 RNF187 ANP32E ZNF595 MSR1 PGAM4 TNFRSF13B PTGFR SLC5A12 GHSR DPY30 SLC11A2 KIAA0825 SYNPO2 CCR9 CRHBP S1PR3
KLRF1 AIDA LRRC1 EMB MPZL2 BTLA DLGAP2 FHL2 TMEM74 SNX18 P2RY13 VASH2 CCDC186 HBS1L PAPSS2 DEUP1 IL36B ANO3 LRRC8D EDRF1 CXCL5 PTPN22 CHD2 ESCO1 LRRC38
YIPF4 ZNF492 CES5A TRIM33 TSTD2 MRS2 OSGIN2 XG TMPRSS11B PRAMEF1 CNDP1 STEAP2 ZNF264 LRP1B ZBED8 TESK1 GHR CETN1 RNF2 CTCFL SYPL1 MED19 RPE65 NOM1 AXDND1
IFIT2 ASB5 ZNF17 TRIM36 MAST3 GPD2 CFLAR C7orf25 DIDO1 MOAP1 SMIM43 YWHAZ RAPGEF3 SMU1 TM2D2 ODAPH ZNF813 VPS36 ARFGEF1 RSRC1 ZNF804A TRHDE KATNIP ZNF805 NRAS
CCDC144A SLC39A12 TENM1 TMC8 CAND1 SLC5A7 TENT5A HDAC9 MAML3 OR51E1 ST6GALNAC5 VDAC2 NEK7 TET2 RASAL2 RPL22L1 DMRTC1 SOCS5 SLITRK5 DMRTC1B ACAA1 SVIP GOLGA8B

Link: http://www.targetscan.org/cgi-bin/targetscan/vert_70/targetscan.cgi?mirg=hsa-miR-25
